microRNA set: mmu00190 Oxidative phosphorylation
Species: Mus musculus
Database: miEAA, miRWalk Pathways mature

microRNAs (17):
- mmu-let-7b-5p
- mmu-miR-124-3p
- mmu-miR-15a-5p
- mmu-miR-181a-5p
- mmu-miR-181b-5p
- mmu-miR-19b-3p
- mmu-miR-26a-5p
- mmu-miR-301b-3p
- mmu-miR-30e-5p
- mmu-miR-324-3p
- mmu-miR-340-5p
- mmu-miR-34b-5p
- mmu-miR-362-5p
- mmu-miR-425-5p
- mmu-miR-541-5p
- mmu-miR-7b-5p
- mmu-miR-9-5p
